Phenotype: adrenal gland development
Species: Danio rerio
Database: ZFIN single-gene phenotypes, by affected structure or process
Description: The process whose specific outcome is the progression of the adrenal gland over time, from its formation to the mature structure. This gland can either be a discrete structure located bilaterally above each kidney, or a cluster of cells in the head kidney that perform the functions of the adrenal gland. In either case, this organ consists of two cells types, aminergic chromaffin cells and steroidogenic cortical cells.
Identifier: GO:0030325
Parent terms: is a gland development; part of endocrine system development
Aspect: biological process

Genes whose perturbation gives this phenotype (4):
- tnnt2a (troponin T type 2a (cardiac)): (process quality) li1Tg + MO1-tnnt2a ZDB-PUB-140924-1; (process quality) WT + MO1-tnnt2a ZDB-PUB-140924-1; (lacking processual parts cell migration) y1Tg + MO1-tnnt2a ZDB-PUB-100621-20
- wt1a (WT1 transcription factor a): (disrupted) WT + MO1-wt1a ZDB-PUB-030408-12
- klf2a (KLF transcription factor 2a): (process quality) WT + MO1-klf2a ZDB-PUB-140924-1; (process quality) s843Tg + MO1-klf2a ZDB-PUB-140924-1
- mmp2 (matrix metallopeptidase 2): (process quality) WT + MO3-mmp2 ZDB-PUB-140924-1; (process quality) s843Tg + MO3-mmp2 ZDB-PUB-140924-1
